# transport along microtubule

Organism: Xenopus laevis
Source: Gene Ontology annotations
Aspect: biological process
Evidence codes: IEA electronic annotation

The movement of organelles or other particles from one location in the cell to another along microtubules, driven by motor activity.

Genes annotated directly: acts upstream of or within, IEA (5):
kif1a.L kif1a.S kif1b.L kif3a.L kif3a.S

Further genes annotated to more specific terms (20):
- pcm1.L (pericentriolar material 1 L homeolog)
- borcs5.L (BLOC-1 related complex subunit 5 L homeolog)
- ift43.L (intraflagellar transport 43 L homeolog)
- dync2i1.L (dynein 2 intermediate chain 1 L homeolog)
- wdr19.L (WD repeat domain 19 L homeolog)
- spast.S (spastin S homeolog)
- ift46.S (intraflagellar transport 46 S homeolog)
- ift74.S (intraflagellar transport 74 S homeolog)
- cep131.L (centrosomal protein 131kDa L homeolog)
- daw1.S (dynein assembly factor with WDR repeat domains 1 S homeolog)
- ift25.L (intraflagellar transport 25 L homeolog)
- ift81.S (intraflagellar transport 81 S homeolog)
- ift70a.S (intraflagellar transport 70a S homeolog)
- app.L (amyloid beta precursor protein L homeolog)
- dync2li1.S (dynein, cytoplasmic 2, light intermediate chain 1 S homeolog)
- ift81.L (intraflagellar transport 81 L homeolog)
- ift74.L (intraflagellar transport 74 L homeolog)
- mgarp.L (mitochondria localized glutamic acid rich protein L homeolog)
- dync2i1.S (dynein 2 intermediate chain 1 S homeolog)
- wdr35.S (WD repeat domain 35 S homeolog)

Identifier: GO:0010970
Synonyms: establishment of localization by movement along microtubule; movement along microtubule
Parent terms: is a microtubule-based movement; is a cytoskeleton-dependent intracellular transport; is a microtubule-based transport
Child terms with annotated genes: axo-dendritic transport (3); intraciliary transport (16); organelle transport along microtubule (2)
